calyx of Held
Canis lupus familiaris, Gene Ontology annotations

The terminal specialization of a calyciferous axon which forms large synapses in the mammalian auditory central nervous system.

Identifier: GO:0044305
Parent terms: is a axon terminus
Aspect: cellular component
Evidence codes: IEA electronic annotation

Genes annotated directly (1):
- UNC13C (unc-13 homolog C): located in, IEA

Genes annotated directly: is active in, IEA (5):
CPLX2, NOS1, PRKCB, PRKCG, TSPOAP1
